# Charcot-Marie-Tooth disease type 2A1

Organism: Caenorhabditis elegans
Source: Alliance of Genome Resources disease annotations
Evidence codes: IEA electronic annotation

A Charcot-Marie-Tooth disease type 2 that has material basis in heterozygous mutation in the KIF1B gene on chromosome 1p36.

Associated genes (1):
- unc-104 (Kinesin-like protein unc-104): implicated via orthology, IEA based on KIF1B (Hsa), Kif1b (Mmu)

Identifier: DOID:0110154
Synonyms: Charcot-Marie-Tooth disease, axonal, autosomal dominant, type 2A1; Charcot-Marie-Tooth disease, axonal, type 2A1; Charcot-Marie-Tooth disease, neuronal, type 2A1; Charcot-Marie-Tooth neuropathy type 2A1; CMT2A1; hereditary motor and sensory neuropathy IIA1
Parent terms: is a autosomal dominant disease; is a Charcot-Marie-Tooth Disease, Type 2A
